Cell type: Chromaffin cells, Neural crest
Species: Danio rerio
Database: singleCellBase
Papers: Thyroid hormone regulates distinct paths to maturation in pigment cell lineages
Tissue: Neural crest

Markers, PMID 31140974 (2):
elavl3, dbh
